Organism: Homo sapiens
Source: Enrichr library Rare Diseases AutoRIF ARCHS4 Predictions
Set type: genes associated with a disease
Resource: https://amp.pharm.mssm.edu/geneshot/

Genes (200):
IGFBP4, ABCC1, SDF4, PRKCSH, NECTIN2, PTMS, ERF, MLLT1, NAGLU, EHD2, NELFB, EIF4G1, POFUT2, RRBP1, PGAP6, ADAMTS7, LAMB1, PXDN, COL16A1, NDST1, PRRC2B, MGAT4B, NOTCH3, APP, ATN1,
GIPC1, CD151, FBXL19, TPM4, FZD2, KDM5C, MYO1C, AGRN, RHBDF1, TRAF7, CDC42BPB, SLC39A7, LRP1, FSCN1, PRR12, TMEM184B, SEC61A1, SCARF2, DAB2IP, FGFRL1, GTF3C1, ARFGAP1, BCL9L, LAMA5, CRTAP,
ACTN4, MARVELD1, BAG6, SERINC2, GALNT2, CD81, PDLIM7, PHRF1, CENPB, SEPTIN9, ABL1, NFE2L1, SH3BP4, CD276, CUL7, NECTIN1, MYH9, COL5A1, SACK1H, ATRN, GPR107, EMILIN1, ZDHHC5, IRS1, PTPRF,
EPHB4, BCAR1, PTBP1, PRRC2A, UPF1, CTNNA1, MMP14, MRC2, LMNA, PIK3R2, CYFIP1, CIC, NUCB1, INPPL1, SYDE1, ARHGEF17, MOGS, GRINA, EXT1, HNRNPUL1, ZNF865, COL6A1, CLPTM1, SKI, AP3D1,
STRN4, SHC1, TRIM28, BTBD2, TIMP2, DHCR7, UBA1, HSPG2, PTK7, RP11-958N24.1, SERPINH1, MFGE8, SLC12A4, APLP2, CNOT12, KHSRP, PCNX3, CDK16, NIBAN2, TRAM2, ARHGAP35, PIEZO1, LMNB2, GNB2, CEP170B,
BSG, HS6ST1, AKT1, ANKRD52, FLNA, EFEMP2, HDLBP, PLCG1, CHPF, FKBP10, ITGB5, SCAF1, COL18A1, LAMC1, CARM1, LAMP1, NFATC4, PLCB3, SH3PXD2B, LLGL1, SELENON, GAS6, TEAD2, LRP10, PLOD3,
MINK1, TM9SF4, SURF4, CHPF2, TAOK2, AKT1S1, DAPK3, ADGRA2, INF2, TNRC18, NOMO1, DAG1, PLOD1, CAPN1, RAB11FIP5, FLNB, LZTS2, ZC3H7B, TMEM63B, TTYH3, KDELR1, GPC1, SCRIB, COL6A2, SREBF2,
PLXNB2, LOXL1, CAPNS1, PLXNA1, TFE3, P4HB, PTPN23, SNX33, MEGF8, DVL3, ACTN1, NACC1, GANAB, TBC1D9B, INTS1, KIRREL1, LASP1, NCOR2, CDC42EP1, VASN, MXRA8, SLC4A2, FSTL1, LAMB2, VAV2

Gene list: Thai symphalangism syndrome
